Organism: Mus musculus
Source: Alliance of Genome Resources disease annotations
Evidence codes: IEA electronic annotation; TAS traceable author statement

Associated genes (14):
- Borcs8 (BLOC-1 related complex subunit 8): implicated via orthology, IEA based on BORCS8 (Hsa)
- Cask (calcium/calmodulin dependent serine protein kinase): implicated via orthology, IEA based on CASK (Hsa)
- Fdxr (ferredoxin reductase): implicated via orthology, IEA based on ARH1 (Sce)
- Mcat (malonyl CoA:ACP acyltransferase (mitochondrial)): implicated via orthology, IEA based on MCAT (Hsa)
- Mecr (mitochondrial trans-2-enoyl-CoA reductase): implicated via orthology, IEA based on MECR (Hsa)
- Mief1 (mitochondrial elongation factor 1): implicated via orthology, IEA based on MIEF1 (Hsa)
- Opa1 (OPA1, mitochondrial dynamin like GTPase): implicated, TAS (Opa1<M1Bewi>) PMID:17314202; TAS (Opa1<Q285X>) PMID:21803037; TAS (Opa1<Q285X>) PMID:17428816; 1 more | implicated via orthology, IEA based on OPA1 (Hsa), Opa1 (Dme), opa1 (Dre)
- Rpl24 (ribosomal protein L24): implicated, TAS (Rpl24<Bst>) PMID:8589526
- Sdha (succinate dehydrogenase complex, subunit A, flavoprotein (Fp)): implicated via orthology, IEA based on SDHA (Hsa)
- Slc44a1 (solute carrier family 44, member 1): implicated via orthology, IEA based on SLC44A1 (Hsa)
- Snf8 (SNF8, ESCRT-II complex subunit, homolog (S. cerevisiae)): implicated via orthology, IEA based on SNF8 (Hsa)
- Ssbp1 (single-stranded DNA binding protein 1): implicated via orthology, IEA based on SSBP1 (Hsa)
- Tbce (tubulin-specific chaperone E): implicated via orthology, IEA based on TBCE (Hsa)
- Wfs1 (wolframin ER transmembrane glycoprotein): implicated via orthology, IEA based on WFS1 (Hsa)

Further genes annotated to more specific terms (68):
- Aco2 (aconitase 2, mitochondrial)
- Afg3l1 (AFG3-like AAA ATPase 1)
- Afg3l2 (AFG3-like AAA ATPase 2)
- Ankfy1 (ankyrin repeat and FYVE domain containing 1)
- Antxr1 (anthrax toxin receptor 1)
- Apoa4 (apolipoprotein A-IV)
- Cep290 (centrosomal protein 290)
- Chp1 (calcineurin-like EF hand protein 1)
- Cisd2 (CDGSH iron sulfur domain 2)
- Coq4 (coenzyme Q4)
- Dnm1l (dynamin 1-like)
- Ephx1 (epoxide hydrolase 1, microsomal)
- Fdx2 (ferredoxin 2)
- Gm7324 (predicted gene 7324)
- Ift54 (intraflagellar transport 54)
- Igf1 (insulin-like growth factor 1)
- Iqcb1 (IQ calmodulin-binding motif containing 1)
- Kif1c (kinesin family member 1C)
- Klc2 (kinesin light chain 2)
- Mars2 (methionine-tRNA synthetase 2 (mitochondrial))
- mt-Atp6 (ATP synthase 6, mitochondrial)
- mt-Nd1 (NADH dehydrogenase 1, mitochondrial)
- mt-Nd2 (NADH dehydrogenase 2, mitochondrial)
- mt-Nd3 (NADH dehydrogenase 3, mitochondrial)
- mt-Nd4 (NADH dehydrogenase 4, mitochondrial)
- mt-Nd4l (NADH dehydrogenase 4L, mitochondrial)
- mt-Nd5 (NADH dehydrogenase 5, mitochondrial)
- mt-Nd6 (NADH dehydrogenase 6, mitochondrial)
- Mtpap (mitochondrial poly(A) polymerase)
- Nkx6-2 (NK6 homeobox 2)
- Nphp1 (nephronophthisis 1 (juvenile) homolog (human))
- Nphp4 (nephronophthisis 4 (juvenile) homolog (human))
- Nr2f1 (nuclear receptor subfamily 2, group F, member 1)
- Opa3
- Parl (presenilin associated, rhomboid-like)
- Polg2 (polymerase (DNA directed), gamma 2, accessory subunit)
- Prickle3 (prickle planar cell polarity protein 3)
- Prps1 (phosphoribosyl pyrophosphate synthetase 1)
- Prps1l1 (phosphoribosyl pyrophosphate synthetase 1-like 1)
- Prps1l3 (phosphoribosyl pyrophosphate synthetase 1-like 3)
- Prpsap1 (phosphoribosyl pyrophosphate synthetase-associated protein 1)
- Prpsap2 (phosphoribosyl pyrophosphate synthetase-associated protein 2)
- Rab18 (RAB18, member RAS oncogene family)
- Rab3gap1 (RAB3 GTPase activating protein subunit 1)
- Rab3gap2 (RAB3 GTPase activating protein subunit 2)
- Rbmx (RNA binding motif protein, X chromosome)
- Rbmxl1 (RNA binding motif protein, X-linked like-1)
- Rdh12 (retinol dehydrogenase 12)
- Rpgrip1 (retinitis pigmentosa GTPase regulator interacting protein 1)
- Rtn4ip1 (reticulon 4 interacting protein 1)
- Sacs (sacsin)
- Sdccag8 (serologically defined colon cancer antigen 8)
- Sec31a (SEC31 homolog A, COPII coat complex component)
- Sec31b (SEC31 homolog B, COPII coat complex component)
- Sod2 (superoxide dismutase 2, mitochondrial)
- Tbc1d20 (TBC1 domain family, member 20)
- Timm13 (translocase of inner mitochondrial membrane 13)
- Timm8a1 (translocase of inner mitochondrial membrane 8A1)
- Timm8a2 (translocase of inner mitochondrial membrane 8A2)
- Timm8b (translocase of inner mitochondrial membrane 8B)
- Tmem126a (transmembrane protein 126A)
- Tmem218 (transmembrane protein 218)
- Trp53 (transformation related protein 53)
- Tuba4a (tubulin, alpha 4A)
- Vamp1 (vesicle-associated membrane protein 1)
- Wdr19 (WD repeat domain 19)
- Yme1l1 (YME1-like 1 (S. cerevisiae))
- Znhit3 (zinc finger, HIT type 3)

Disease: optic atrophy
An optic nerve disease that is characterized the death of the retinal ganglion cell axons that comprise the optic nerve.
Identifier: DOID:5723
Synonyms: atrophy of optic disc
Parent terms: is a optic nerve disease; is a Atrophy
Child terms with annotated genes: deafness-dystonia-optic neuronopathy syndrome (4); infantile cerebellar-retinal degeneration (1); spastic ataxia (11); Warburg micro syndrome (4); SPOAN syndrome (1); mitochondrial DNA depletion syndrome 16B (1); Halperin-Birk syndrome (2); episodic mitochondrial myopathy with optic atrophy and reversible leukoencephalopathy (1); PEHO syndrome (2); X-linked mental retardation Gustavson type (3); childhood-onset dystonia with optic atrophy and basal ganglia abnormalities (1); 3-methylglutaconic aciduria type 3 (1); Behr syndrome (1); Hereditary Optic Atrophies (44)
